# LHX9 (LIM homeobox 9)

Organism: Homo sapiens
Source: ChEA3 tissue library, fibroblast
Content: genes co-expressed with the factor in samples of this tissue

Co-expressed genes (300):
RPS3AP3, AC010095.6, RP11-713C19.1, DEFB109B, ALX3, TAS1R3, OXCT2, TRAF2, REN, PRSS2, RP11-46A10.6, MEIS3P1, MEIS3P2, CTA-440B3.1, RPL12P47, HMGB1P18, ROCK1, PDRG1, NFU1P1, MKX, MAP7D2, CITED2, AC007881.4, NEK7, OXTR,
RP11-256K7.1, RPL34P26, COL8A1, PHLDB2, CTD-2282P23.1, ARMCX7P, RP11-760D2.13, CPXM2, RP11-560B16.5, TENM2, TMED10P1, COL12A1, AC005262.4, FMN2, LMO7, B3GNT8, RPS20P35, AC144568.4, TAFA5, MEF2B, CCDC85A, CRIP1, GJC1, RPL35AP31, PDE1C,
APOC4, NRN1, SEPTIN11, MAMSTR, CYCSP23, RP13-539F13.2, CERCAM, MZT1P1, KIRREL3, ANKRD13A, CRIM1, RP5-1053E7.2, HLA-DQB2, AC010525.5, KCNQ5, ADAMTSL1, RP1-85D24.3, ZMAT3, CAVIN1, PTPRM, COL8A2, CTSZ, TRBV7-3, LAMB2, COL1A2,
PSCA, RP11-1166P10.1, ALPK2, C11orf87, SHROOM3, KNOP1P4, VHL, RP1-52D1.1, FAM13B, SCAND3P1, GARIN2, CYP21A1P, ADAMTS1, UBL3, ALX4, RP11-65N13.6, VIT, CYTH3, FARP1, SUMO2P18, THBS1, RP1-261D10.1, RPS7P3, RP11-6K23.1, FBN1,
IGFBP3, MEGF6, ATP10A, ATP8B1, CTIF, ATP8B2, SRXN1, ZBTB47, BMP2K, PLA2R1, ZIC4, KRT33B, GOLGA3, LIMA1, RPS20P24, DDX3P2, LOXL2, MACIR, SSC5D, GLS, JPH2, ADRA1D, CALD1, MTCL1, RP11-51F16.8,
CEP104, UTP14A, PAM, LYPD6B, APPL2, CTDSP1, EHBP1, SIM1, MAMLD1, AC004231.7, RP11-336F14.1, MYPN, ARHGAP29, RFLNB, MYO1C, IRX3, ZFYVE28, ATP2B4, AKNA, PSG5, EHBP1L1, MSRB3, GPC1, AC012501.3, PPP1R12A,
RP11-973N13.5, PSG4, JDP2, AHRR, KRT38, GRAMD2B, KRT34, SASH1, WWC2, GS1-388B5.1, FKBP9, SLC9D1, MOXD1, ADAM33, MYOF, SDR16C6P, CKAP4, BMPER, ASAP2, ACBD5, AKAP6, NT5C1B, NLGN1, ANKS3, NUAK1,
INHBB, VPS26BP1, WNT5A, RP11-443F16.1, ZHX3, CYS1, GOLGA8A, SGCD, TSPOAP1, MBNL1, VGLL3, AC016739.2, COPZ2, TMEM177, RPL17P44, AC069542.1, ARHGEF40, CCDC188, FGF22, IL11RA, RP11-667K14.8, WNT5B, LOX, AC006483.5, CHST3,
RP5-908D6.1, RAD18, DSC1, KLHL18, S100A4, RAD23B, LRRFIP2, AL596220.1, FOXJ2, HOXD4, FOSL2, ATF6B, MRC2, MEIS2, LOXL4, DNAJA1P2, CRAMP1, NUP85, STAC, CCDC80, LAYN, CLEC11A, PKD2, ITGBL1, CTD-2194F4.2,
ELL2, SYPL2, FSTL1, RP11-60E8.4, TECPR2, PLXNC1, RP11-589M4.2, USP27X, RPAP3, TRAM2, NDNF, CHCHD6, SH2D4A, ITGA11, FKBP10, COL16A1, MAN2A2, MB21D2, CCDC57, MUM1, KIF7, GRIA3, AC073072.6, RECK, FGF1,
ZFP41, DOCK10, SPEG, AC009336.19, RTN4RL1, PSG3, ENKUR, STIM1, PSG1, USP32, RP5-878I13.1, IRX5, KRTAP1-5, SYNPO2, FRMD6, COLEC12, MET, LOXL1, GATA2, CD99L2, GABRE, NGF, AMOTL2, DMPK, RCN3,
RAB11FIP5, ODAD2, ACTN4, PLEC, MALT1, MAP3K3, MRPL50P4, RNF166, NDST1, MROH7-TTC4, ADCY7, AC073610.5, LYPD6, ISLR, STK38, CHIAP2, FBLIM1, PIGZ, MBNL2, TMEM119, RP11-520P18.1, CYBRD1, LMNA, RP11-104C4.6, ADAMTSL4
